KCNS1 (Homo sapiens): relations recorded in MSigDB transcription factor motif sets

KCNS1 has its expression controlled by ATP12A; CUX1; LHX3; MAZ; PRRX2.